notochord outer sheath cell
Danio rerio, Alliance of Genome Resources curated wild-type expression

Cells that  form an epithelial-like sheath around the vacuolated inner notochord cells. Outer cells secrete a thick extracellular perinotochordal basement membrane.

Identifier: ZFA:0005744
Parent terms: is a anatomical entity; is a epithelial cell; part of notochord
Aspect: zebrafish anatomy

Genes expressed here (10):
- casr (calcium sensing receptor): (Juvenile:Days 30-44, RNA in situ) PMID:23911792; (Juvenile:Days 30-44, immunohistochemistry) PMID:23911792
- ccn2a (cellular communication network factor 2a): (Adult, RNA in situ) PMID:36458546; (Larval:Protruding-mouth, RNA in situ) PMID:36458546
- ccn2b (cellular communication network factor 2b): (Adult, RNA in situ) PMID:36458546
- col2a1a (collagen, type II, alpha 1a): (Adult, RNA in situ) PMID:30707688
- comp (cartilage oligomeric matrix protein): (Juvenile:Days 45-89, immunohistochemistry) PMID:36452329
- foxe1 (forkhead box E1): (Larval:Day 4, immunohistochemistry) PMID:36994096
- mespbb (mesoderm posterior bb): (Larval:Days 7-13, RNA in situ) PMID:29466731
- mir214a (microRNA 214a): (Adult, RNA in situ) PMID:29487295
- otos2 (otospiralin 2): (Pharyngula:Prim-5, RNA in situ) PMID:31838648
- sost (sclerostin): (Adult, RNA in situ) PMID:30707688
